Organism: Homo sapiens
Source: GenCC gene-disease validity submissions

Genes (2):
- PPP1CB (protein phosphatase 1 catalytic subunit beta): definitive (autosomal dominant, ClinGen) PMID:16630891 PMID:24211266; supportive (autosomal dominant, Orphanet) PMID:27264673 PMID:27868344
- SHOC2 (SHOC2 leucine rich repeat scaffold protein): definitive (autosomal dominant, ClinGen) PMID:19684605 PMID:20882035; supportive (autosomal dominant, Orphanet) PMID:19684605

Shown not to apply (1):
- HRAS (HRas proto-oncogene, GTPase): disputed evidence (autosomal dominant, ClinGen) PMID:28371260

Disease: Noonan syndrome-like disorder with loose anagen hair
Identifier: MONDO:0011899
